Organism: Homo sapiens
Source: Rat Genome Database disease ontology annotations
Further genes annotated only to more specific terms: 4451
Evidence codes: EXP inferred from experiment; IAGP association of genotype and phenotype; IDA direct assay; IEP expression pattern

Genes annotated directly (69):
- IFT43 (intraflagellar transport 43): IAGP from ClinVar PMID:16199547; IAGP from ClinVar PMID:25741868
- LIFR (LIF receptor subunit alpha): IAGP from ClinVar PMID:25741868
- COL11A2 (collagen type XI alpha 2 chain): IAGP from ClinVar PMID:15922184; IAGP from ClinVar PMID:24033266; IAGP from ClinVar PMID:25741868
- COL9A2 (collagen type IX alpha 2 chain): IAGP from ClinVar PMID:11565064; IAGP from ClinVar PMID:25741868
- NKX3-2 (NK3 homeobox 2): IAGP from ClinVar PMID:25741868
- EIF2AK3 (eukaryotic translation initiation factor 2 alpha kinase 3): IAGP from ClinVar PMID:25741868
- PRKG1 (protein kinase cGMP-dependent 1): IAGP from ClinVar PMID:25741868
- SOX9 (SRY-box transcription factor 9): IAGP from ClinVar PMID:15806394; IAGP from ClinVar PMID:25741868
- FBN1 (fibrillin 1): IAGP from ClinVar PMID:10229672; IAGP from ClinVar PMID:11315929; IAGP from ClinVar PMID:11933199; 10 more
- NEK1 (NIMA related kinase 1): IAGP from ClinVar PMID:25741868
- SNRPA1 (small nuclear ribonucleoprotein polypeptide A'): IDA PMID:2968364
- PEX7 (peroxisomal biogenesis factor 7): IAGP from ClinVar PMID:25741868
- FLNA (filamin A): IAGP from ClinVar PMID:18414213; IAGP from ClinVar PMID:25741868
- SHOX (SHOX homeobox): IAGP from ClinVar PMID:25659810; IAGP from ClinVar PMID:25741868
- MFAP5 (microfibril associated protein 5): IAGP from ClinVar PMID:25741868
- SNRPA (small nuclear ribonucleoprotein polypeptide A): IDA PMID:2968364
- ALPL (alkaline phosphatase, biomineralization associated): IAGP from ClinVar PMID:25741868
- MYLK (myosin light chain kinase): IAGP from ClinVar PMID:25741868
- SLC26A2 (solute carrier family 26 member 2): IAGP from ClinVar PMID:10465113; IAGP from ClinVar PMID:11241838; IAGP from ClinVar PMID:11448940; 2 more
- DYM (dymeclin): IAGP from ClinVar PMID:25741868
- ACTA2 (actin alpha 2, smooth muscle): IAGP from ClinVar PMID:15138499; IAGP from ClinVar PMID:25741868
- WDR19 (WD repeat domain 19): IAGP from ClinVar PMID:17576681; IAGP from ClinVar PMID:25741868
- FGFR3 (fibroblast growth factor receptor 3): IAGP from ClinVar PMID:10; IAGP from ClinVar PMID:10053006; IAGP from ClinVar PMID:10073901; 3 more
- TRIP11 (thyroid hormone receptor interactor 11): IAGP from ClinVar PMID:25741868
- LBR (lamin B receptor): IAGP from ClinVar PMID:25741868
- COL5A1 (collagen type V alpha 1 chain): IAGP from ClinVar PMID:10796876; IAGP from ClinVar PMID:25741868
- DDR2 (discoidin domain receptor tyrosine kinase 2): IAGP from ClinVar PMID:25741868
- LTF (lactotransferrin): IEP PMID:8296641
- NSDHL (NAD(P) dependent 3-beta-hydroxysteroid dehydrogenase NSDHL): IAGP from ClinVar PMID:25741868
- COMP (cartilage oligomeric matrix protein): IAGP from ClinVar PMID:17576681; IAGP from ClinVar PMID:25741868
- FBN2 (fibrillin 2): IAGP from ClinVar PMID:16835936; IAGP from ClinVar PMID:17345643; IAGP from ClinVar PMID:17935258; 3 more
- SLC35D1 (solute carrier family 35 member D1): IAGP from ClinVar PMID:25741868
- SMAD3 (SMAD family member 3): IAGP from ClinVar PMID:25741868
- NOTCH1 (notch receptor 1): IAGP from ClinVar PMID:15472075; IAGP from ClinVar PMID:16614245; IAGP from ClinVar PMID:16729972; 3 more
- MATN3 (matrilin 3): IAGP from ClinVar PMID:25741868
- HSPG2 (heparan sulfate proteoglycan 2): IAGP from ClinVar PMID:25741868
- WNK4 (WNK lysine deficient protein kinase 4): IAGP from ClinVar PMID:25741868
- SNRPB2 (small nuclear ribonucleoprotein polypeptide B2): IDA PMID:2968364
- IFT122 (intraflagellar transport 122): IAGP from ClinVar PMID:25741868
- SNRPD1 (small nuclear ribonucleoprotein D1 polypeptide): IDA PMID:2477448
- COL3A1 (collagen type III alpha 1 chain): IAGP from ClinVar PMID:22001912; IAGP from ClinVar PMID:25741868
- EFEMP1 (EGF-like fibulin extracellular matrix protein 1): IAGP from ClinVar PMID:22031286
- ARSL (arylsulfatase L): IAGP from ClinVar PMID:25741868
- SNRPC (small nuclear ribonucleoprotein polypeptide C): IDA PMID:2968364
- TGFBR2 (transforming growth factor beta receptor 2): IAGP from ClinVar PMID:15235604; IAGP from ClinVar PMID:16791849
- CBS (cystathionine beta-synthase): IAGP from ClinVar PMID:10364517; IAGP from ClinVar PMID:21957013
- TPSAB1 (tryptase alpha/beta 1): EXP from CTD PMID:27749843
- COL11A1 (collagen type XI alpha 1 chain): IAGP from ClinVar PMID:15922184; IAGP from ClinVar PMID:17576681; IAGP from ClinVar PMID:17999364; 1 more
- COL2A1 (collagen type II alpha 1 chain): IAGP from ClinVar PMID:12205109; IAGP from ClinVar PMID:15895462; IAGP from ClinVar PMID:17078022; 3 more
- EBP (EBP cholestenol delta-isomerase): IAGP from ClinVar PMID:10391219; IAGP from ClinVar PMID:25741868
- TRPV4 (transient receptor potential cation channel subfamily V member 4): IAGP from ClinVar PMID:22419508; IAGP from ClinVar PMID:22851605; IAGP from ClinVar PMID:25741868
- TGFB2 (transforming growth factor beta 2): IAGP from ClinVar PMID:25741868
- NTM (neurotrimin): IAGP from ClinVar PMID:25741868
- TGFBR3 (transforming growth factor beta receptor 3): IAGP from ClinVar PMID:25741868
- COL9A3 (collagen type IX alpha 3 chain): IAGP from ClinVar PMID:11565064; IAGP from ClinVar PMID:20301302; IAGP from ClinVar PMID:22343411; 3 more
- WDR35 (WD repeat domain 35): IAGP from ClinVar PMID:25741868
- COL5A2 (collagen type V alpha 2 chain): IAGP from ClinVar PMID:17576681; IAGP from ClinVar PMID:25741868
- PTH1R (parathyroid hormone 1 receptor): IAGP from ClinVar PMID:25741868
- TNFRSF11B (TNF receptor superfamily member 11b): IAGP from ClinVar PMID:25741868
- TGFBR1 (transforming growth factor beta receptor 1): IAGP from ClinVar PMID:25741868
- TTC21B (tetratricopeptide repeat domain 21B): IAGP from ClinVar PMID:18414213; IAGP from ClinVar PMID:21258341; IAGP from ClinVar PMID:25741868
- COL9A1 (collagen type IX alpha 1 chain): IAGP from ClinVar PMID:11308397; IAGP from ClinVar PMID:17576681; IAGP from ClinVar PMID:24036952; 1 more
- PMEPA1 (prostate transmembrane protein, androgen induced 1): IAGP from ClinVar PMID:25741868
- SLC39A13 (solute carrier family 39 member 13): EXP from CTD PMID:18985159; IAGP from ClinVar PMID:25741868
- COL1A2 (collagen type I alpha 2 chain): IAGP from ClinVar PMID:11007540; IAGP from ClinVar PMID:17576681; IAGP from ClinVar PMID:25741868
- COL1A1 (collagen type I alpha 1 chain): IAGP from ClinVar PMID:16879195; IAGP from ClinVar PMID:18272325; IAGP from ClinVar PMID:25146735; 1 more
- WNT1 (Wnt family member 1): IAGP from ClinVar PMID:25741868
- MYH11 (myosin heavy chain 11): IAGP from ClinVar PMID:25741868
- FLNB (filamin B): IAGP from ClinVar PMID:25741868

Disease: connective tissue disease
A musculoskeletal system disease that affects tissues such as skin, tendons, and cartilage.
Identifier: DOID:65
Synonyms: connective tissue diseases; connective tissue disorder; disorder of connective tissue
Parent terms: is a musculoskeletal system disease; is a Skin and Connective Tissue Diseases
Child terms with annotated genes: cutaneous lupus erythematosus (13); arterial tortuosity syndrome (5); autoimmune disease of skin and connective tissue (218); BCARD syndrome (1); arterial tortuosity-bone fragility syndrome (1); bone disease (4013); Stickler syndrome (11); congenital vertical talus (13); hyaline fibromatosis syndrome (2); dermatomyositis (41); Osteopoikilosis (2); cartilage disease (518); fibrodysplasia ossificans progressiva (3); ochronosis (1); rheumatic disease (771); synovitis (9); pseudoxanthoma elasticum (11); bursitis (2); interstitial lung disease (445); mucinoses (26); cutis laxa (46); cellulitis (23); Noonan syndrome (42); dental pulp disease (10); lipodystrophy (51); bullous skin disease (107); collagen disease (277); Peyronie's disease (2); Marden-Walker Syndrome (1); Connective Tissue Neoplasms (2055); VISS syndrome (1); Anetoderma (2); systemic lupus erythematosus (213); homocystinuria (20); fasciitis (1)
